Organism: Homo sapiens
Source: Harmonizome dataset CCLE Cell Line Gene Expression Profiles
Set type: cell line
Association: gene-cell line associations by differential expression of gene across cell lines
Measurement: gene expression by microarray

High expression (224):
LRRC63, GLP2R, TBXT, EXO1, TMEM144, METTL21A, EPB41L3, SCARA5, SERPINB11, COA6, TIMM8A, TRMT2B, DEPDC1, CASP7, UCHL5, NQO2, TIMM17A, SPATA7, PAK3, MFF, MRPL50, PART1, SLF1, AFG2B, CIAPIN1,
NLN, GALC, CHML, SLC39A8, EGFLAM, LYPLAL1, DLG2, GNB5, GLA, COL4A6, HEATR3, CINP, UTP14A, GREM2, BOLA3, LCN1, RGS2, NOLC1, ESF1, DNAI4, AFG2A, SLC16A7, RFK, MTHFD2L, CTRL,
GKN1, GPR22, PLA2G7, SDHAF3, CACYBP, SRXN1, MRPS2, HSP90AA1, GJA5, DNAJC25, DTWD1, TBCE, CREM, KIAA0825, AGFG1, HTATSF1P2, FKTN, CD226, ISG20L2, PDE1A, PRKN, NR0B1, CENPS, RPGR, GPR65,
CCDC121, CCDC59, HES7, SLITRK4, TCHP, CPS1-IT1, CPS1, ATAD1, MBTPS2, RXYLT1, GEMIN5, SH2D2A, RABEPK, PUS1, CDH19, NOP16, GLRX2, NDUFAF7, TOR3A, ACD, PET117, EWSAT1, WDR12, TXN, TUBGCP4,
C1QBP, LINC00473, TRPC6, TNPO1, SHCBP1, EARS2, PDE7B, TXLNGY, CHSY3, NSUN3, CABYR, PWP1, FGF13, SPRTN, DUS2, NRAP, HPGDS, GALNT13, NAE1, COQ9, SLC38A6, CENPK, MRPL19, PRICKLE3, ME1,
ZNF565, DAW1, PRKAA2, DEPDC4, KAZALD1, GDA, CSTF2, IARS2, MAPK1IP1L, MCMBP, CTSL, DNAJA3, HS6ST2, CEP290, CDH11, TRAPPC13, DDX28, CUTC, LOC100506974, DDX3Y, BCCIP, PGAM5, MAPKAPK5-AS1, SCCPDH, KIF26A,
DDIT4L, MTIF2, PPIF, PF4V1, NIPA1, SLC19A3, SOWAHC, GPN3, G6PD, NOL3, UCK2, ABCB10, PDE4D, NAMPT, EVA1C, JKAMP, SERPIND1, FARSB, ZBTB41, EIF1AY, PTTG3P, EMC6, PNMA1, LLPH, PROCR,
KCNE4, KIF21A, NRG4, TSR1, CHCHD5, MRM3, RRP15, CDK5RAP2, TLCD1, TIMM23, GCLM, ASB9, EPHX1, NDUFAF5, HSPA4, HOPX, WNT10B, LAS1L, TACO1, ADGRG2, LIN7A, INSL4, PGD, ARV1, KCTD3,
NCKAP5, MTFMT, ALG13, CYP4F11, SETD6, OPN3, HJURP, BRCC3, ADGRG3, CHAC2, UQCC6, MTLN, GSC, CDH7, CDH10, TRAPPC4, LOC100505664, SPC25, WDR75, L3HYPDH, TLR6, HAUS7, FLVCR1-DT, GLTP

Low expression (150):
- CAT (catalase)
- RNF111 (ring finger protein 111)
- BSDC1 (BSD domain containing 1)
- DNAJB12 (DnaJ heat shock protein family (Hsp40) member B12)
- KLHL24 (kelch like family member 24)
- CDK19 (cyclin dependent kinase 19)
- DDX17 (DEAD-box helicase 17)
- ZNF592 (zinc finger protein 592)
- HBP1 (HMG-box transcription factor 1)
- MSL2 (MSL complex subunit 2)
- TPP1 (tripeptidyl peptidase 1)
- MCCC1 (methylcrotonyl-CoA carboxylase subunit 1)
- RAG2 (recombination activating 2)
- SNX16 (sorting nexin 16)
- LOC100130856
- ZNF700 (zinc finger protein 700)
- DCLK3 (doublecortin like kinase 3)
- ZNF490 (zinc finger protein 490)
- SENP5 (SUMO specific peptidase 5)
- ZNF763 (zinc finger protein 763)
- LRTM3 (leucine rich repeat transmembrane protein 3)
- DNM3OS (DNM3 opposite strand/antisense RNA)
- ARMH1 (armadillo like helical domain containing 1)
- SLC2A2 (solute carrier family 2 member 2)
- KDM4A (lysine demethylase 4A)
- RAB5B (RAB5B, member RAS oncogene family)
- ZNF440 (zinc finger protein 440)
- CD300LF (CD300 molecule like family member f)
- LINC00323 (long independently transcribed non-coding RNA 323)
- ZNF442 (zinc finger protein 442)
- SLC32A1 (solute carrier family 32 member 1)
- ACSL6 (acyl-CoA synthetase long chain family member 6)
- TMEM59 (transmembrane protein 59)
- GC (GC vitamin D binding protein)
- MAGEB6 (MAGE family member B6)
- CCN6 (cellular communication network factor 6)
- SGCE (sarcoglycan epsilon)
- MTMR3 (myotubularin related protein 3)
- CREBRF (CREB3 regulatory factor)
- PWWP2A (PWWP domain containing 2A)
- MUC7 (mucin 7, secreted)
- ZFAND3 (zinc finger AN1-type containing 3)
- CCNG2 (cyclin G2)
- TRAV23DV6 (T cell receptor alpha variable 23/delta variable 6)
- TECPR2 (tectonin beta-propeller repeat containing 2)
- COL28A1 (collagen type XXVIII alpha 1 chain)
- ZNF677 (zinc finger protein 677)
- BNIP3L (BCL2 interacting protein 3 like)
- PMEL (premelanosome protein)
- TMEM232 (transmembrane protein 232)
- NCOA6 (nuclear receptor coactivator 6)
- YPEL5 (yippee like 5)
- CALCOCO1 (calcium binding and coiled-coil domain 1)
- ZNF554 (zinc finger protein 554)
- CCNL1 (cyclin L1)
- RSPH4A (radial spoke head component 4A)
- ENTHD1 (ENTH domain containing 1)
- NDP (norrin cystine knot growth factor NDP)
- ZNF709 (zinc finger protein 709)
- ATG2A (autophagy related 2A)
- ZBTB1 (zinc finger and BTB domain containing 1)
- SAMSN1 (SAM domain, SH3 domain and nuclear localization signals 1)
- FOXO3 (forkhead box O3)
- MMRN2 (multimerin 2)
- ZNF441 (zinc finger protein 441)
- C4orf36 (chromosome 4 open reading frame 36)
- UMODL1 (uromodulin like 1)
- RUBCN (rubicon autophagy regulator)
- ZNF823 (zinc finger protein 823)
- YPEL3 (yippee like 3)
- OSBPL2 (oxysterol binding protein like 2)
- CSNK1A1P1 (casein kinase 1 alpha 1 pseudogene 1)
- MXD1 (MAX dimerization protein 1)
- LRRN1 (leucine rich repeat neuronal 1)
- CHIC2 (cysteine rich hydrophobic domain 2)
- TNFRSF9 (TNF receptor superfamily member 9)
- FAM89B (family with sequence similarity 89 member B)
- IRF9 (interferon regulatory factor 9)
- DNM2 (dynamin 2)
- ANKRD13A (ankyrin repeat domain 13A)
- ZNF292 (zinc finger protein 292)
- SUN2 (Sad1 and UNC84 domain containing 2)
- FAM117A (family with sequence similarity 117 member A)
- KYAT3 (kynurenine aminotransferase 3)
- APOLD1 (apolipoprotein L domain containing 1)
- UBALD2 (UBA like domain containing 2)
- FITM1 (fat storage inducing transmembrane protein 1)
- ARHGEF18 (Rho/Rac guanine nucleotide exchange factor 18)
- LHX8 (LIM homeobox 8)
- CABS1 (calcium binding protein, spermatid associated 1)
- GRIA3 (glutamate ionotropic receptor AMPA type subunit 3)
- VCPIP1 (valosin containing protein interacting protein 1)
- GPX4 (glutathione peroxidase 4)
- TOLLIP (toll interacting protein)
- ZER1 (zyg-11 related cell cycle regulator)
- STAT2 (signal transducer and activator of transcription 2)
- LOC100506358 (uncharacterized LOC100506358)
- CFAP43 (cilia and flagella associated protein 43)
- RACGAP1P1 (Rac GTPase activating protein 1 pseudogene 1)
- ESRG (embryonic stem cell related)
- PDP1 (pyruvate dehydrogenase phosphatase catalytic subunit 1)
- LINC02912 (long independently transcribed non-coding RNA 2912)
- HECA (HECA ribonucleoprotein granule regulator)
- LOC400654
- WDR49 (WD repeat domain 49)
- FOXP1-IT1 (FOXP1 intronic transcript 1)
- SORT1 (sortilin 1)
- KCNE1 (potassium voltage-gated channel subfamily E regulatory subunit 1)
- KMT5B (lysine methyltransferase 5B)
- SKIL (SKI like proto-oncogene)
- RFPL1 (ret finger protein like 1)
- CHCHD2 (coiled-coil-helix-coiled-coil-helix domain containing 2)
- DNAL4 (dynein axonemal light chain 4)
- EYA1 (EYA transcriptional coactivator and phosphatase 1)
- SEC61G (SEC61 translocon subunit gamma)
- KRT20 (keratin 20)
- KRTAP4-7 (keratin associated protein 4-7)
- INAFM1 (InaF motif containing 1)
- SPSB3 (splA/ryanodine receptor domain and SOCS box containing 3)
- HINFP (histone H4 transcription factor)
- GCSAML (germinal center associated signaling and motility like)
- TAGLN (transgelin)
- AGO1 (argonaute RISC component 1)
- CDKN1B (cyclin dependent kinase inhibitor 1B)
- HTRA4 (HtrA serine peptidase 4)
- SCN11A (sodium voltage-gated channel alpha subunit 11)
- FAM193B (family with sequence similarity 193 member B)
- FEM1C (fem-1 homolog C)
- YPEL2 (yippee like 2)
- TECRL (trans-2,3-enoyl-CoA reductase like)
- HP1BP3 (heterochromatin protein 1 binding protein 3)
- C3orf62 (chromosome 3 open reading frame 62)
- DTHD1 (death domain containing 1)
- B3GALT2 (beta-1,3-galactosyltransferase 2)
- SPMAP1 (sperm microtubule associated protein 1)
- PLCXD1 (phosphatidylinositol specific phospholipase C X domain containing 1)
- KLHDC1 (kelch domain containing 1)
- INPP5B (inositol polyphosphate-5-phosphatase B)
- ZNF814 (zinc finger protein 814)
- ABCA13 (ATP binding cassette subfamily A member 13)
- DVL3 (dishevelled segment polarity protein 3)
- ORMDL3 (ORMDL sphingolipid biosynthesis regulator 3)
- LENG8 (leukocyte receptor cluster member 8)
- COPG1 (coat protein complex I subunit gamma 1)
- GARRE1 (granule associated Rac and RHOG effector 1)
- SSX5 (SSX family member 5)
- ZNF649 (zinc finger protein 649)
- BNC1 (basonuclin zinc finger protein 1)
- FLJ32955
- LRRC8C-DT (LRRC8C divergent transcript)

Gene set: NCIH460
